# negative regulation of cysteine-type endopeptidase activity involved in apoptotic process

Organism: Homo sapiens
Source: miEAA, miRPathDB GO Biological process mature

microRNAs (19):
hsa-miR-125a-5p, hsa-miR-125b-5p, hsa-miR-126-3p, hsa-miR-143-3p, hsa-miR-145-5p, hsa-miR-199a-3p, hsa-miR-199a-5p, hsa-miR-200b-3p, hsa-miR-200c-3p, hsa-miR-206, hsa-miR-218-5p, hsa-miR-23b-3p, hsa-miR-26a-5p, hsa-miR-29a-3p, hsa-miR-34a-5p, hsa-miR-429, hsa-miR-451a, hsa-miR-548at-5p, hsa-miR-625-3p
